Organism: Caenorhabditis elegans
Source: WormEnrichr library GO Molecular Function 2018
Set type: genes annotated to a Gene Ontology molecular function

Genes (9):
- hda-6 (Histone deacetylase 6;UBP-type domain-containing protein;histone deacetylase)
- hda-2 (Putative histone deacetylase 2)
- hda-4 (Histone deacetylase 4)
- hda-1 (Histone deacetylase 1)
- hda-10 (Histone deacetylase domain-containing protein)
- hda-11 (Histone deacetylase 11)
- sir-2.4 (NAD-dependent protein deacetylase sir-2.4)
- hda-3 (Histone deacetylase)
- sin-3 (Paired amphipathic helix protein sin-3)

Gene list: protein deacetylase activity (GO:0033558)
